# nucleoside diphosphate kinase activity

Organism: Macaca mulatta
Source: Gene Ontology annotations
Aspect: molecular function
Evidence codes: IBA biological aspect of ancestor; IEA electronic annotation

Catalysis of the reaction: ATP + nucleoside diphosphate = ADP + nucleoside triphosphate.

Genes annotated directly (2):
- AK7 (adenylate kinase 7): enables, IEA; IBA
- F7GWL3: enables, IBA

Genes annotated directly: enables, IEA (8):
NME2, NME5, AK1, NME7, NME4, AK8, CMPK1, NME9

Genes annotated directly: enables, IBA; IEA (8):
- AK4 (adenylate kinase 4)
- AK5 (adenylate kinase 5)
- AK9 (adenylate kinase 9)
- CMPK2 (cytidine/uridine monophosphate kinase 2)
- DECR2 (2,4-dienoyl-CoA reductase 2)
- NME1 (NME/NM23 nucleoside diphosphate kinase 1)
- NME3 (NME/NM23 nucleoside diphosphate kinase 3)
- NME6 (NME/NM23 nucleoside diphosphate kinase 6)

Identifier: GO:0004550
Synonyms: nucleoside-diphosphate kinase activity
Parent terms: is a phosphotransferase activity, phosphate group as acceptor; is a nucleobase-containing compound kinase activity
